Organism: Homo sapiens
Source: Harmonizome
Phenotype-causing gene mutations of human phenotypes from disease knowledgebases

## pancreatic hypoplasia
Hypoplasia of the pancreas. (Human Phenotype Ontology, HP_0002594)
Genes: GATA6, HNF1B, PDX1

## myeloid leukemia
A leukemia that is located_in myeloid tissue. (Human Disease Ontology, DOID_8692)
Genes: ARHGAP26, CBL, KMT2A, KRAS, NF1, PTPN11

## short mandibular condyles
Genes: GNAI3, PLCB4

## high axial triradius
Genes: CREBBP

## absent toenail
Congenital absence of the toenail. (Human Phenotype Ontology, HP_0001802)
Genes: ARID1A, LBR, PORCN, WNT7A

## imbalanced hemoglobin synthesis
Normal hemoglobin synthesis is characterized by production of equal amounts of alpha and beta globins. This term refers to a deviation from this pattern and is the main characteristic of the various forms of thalassemia. (Human Phenotype Ontology, HP_0005560)
Genes: ATRX, CD151, HBA1, HBA2, HBB, LCRB

## focal seizures without impairment of consciousness or awareness
A partial seizure in which consciousness is maintained. (Human Phenotype Ontology, HP_0002349)
Genes: LGI1

## hypothalamic gonadotropin-releasing hormone (gnrh) deficiency
Genes: ANOS1

## skin erosion
A discontinuity of the skin exhibiting incomplete loss of the epidermis, a lesion that is moist, circumscribed, and usually depressed. (Human Phenotype Ontology, HP_0200041)
Genes: DSP, LMNA, ZMPSTE24

## abnormality of the urachus
Abnormality of the urachus. (Human Phenotype Ontology, HP_0010478)
Genes: HOXD13

## biphenotypic acute leukaemia
A type of actue leukemia with features characteristic of both the myeloid and lymphoid lineages. These leukemias are for this reason are designated mixed-lineage, hybrid or biphenotypic acute leukemias. (Human Phenotype Ontology, HP_0005531)
Genes: KMT2A

## asymmetry of spinal facet joints
Genes: FUZ, VANGL1, VANGL2

## exostosis of the external auditory canal
A benign bony growth projecting outward from a bone surface within the external auditory canal. (Human Phenotype Ontology, HP_0004459)
Genes: CHRNG

## abnormality of the middle phalanx of the 2nd finger
Genes: BMP2, BMPR1B, GDF5, MYCN, RUNX2

## thyroid adenoma
Genes: CDC73, PTEN

## enlargement of parotid gland
Increased size of the parotid gland. (Human Phenotype Ontology, HP_0011801)
Genes: ATP2A2

## abnormality of the 4th finger
Genes: COL2A1, IHH

## amegakaryocytic thrombocytopenia
Thrombocytopenia related to lack of or severe reduction in the count of megakaryocytes. (Human Phenotype Ontology, HP_0004859)
Genes: MPL, PTPN11

## rectilinear intracellular accumulation of autofluorescent lipopigment storage material
An intracellular accumulation of autofluorescent lipopigment storage material in a straight or rectilinear pattern. (Human Phenotype Ontology, HP_0003226)
Genes: CLN5, CLN6, DNAJC5

## decreased number of cd4+ t cells
A decreased count of circulating CD4-positive helper T cells. (Human Phenotype Ontology, HP_0005407)
Genes: ATM, EPG5, IL2RG, MAGT1

## paraganglioma-related cranial nerve palsy
A cranial nerve palsy associated with a paraganglioma of the head or neck. (Human Phenotype Ontology, HP_0002377)
Genes: SDHAF2, SDHB, SDHC, SDHD

## metaphyseal cupping of proximal phalanges
Metaphyseal cupping affecting the proximal phalanges. (Human Phenotype Ontology, HP_0006208)
Genes: COL10A1, HDAC6

## aortic tortuosity
Abnormal tortuous (i.e., twisted) form of the aorta. (Human Phenotype Ontology, HP_0006687)
Genes: SLC2A10

## hypoplastic radial head
Genes: LMX1B, NIPBL

## triangular shaped middle phalanx of the 3rd finger
Triangular shaped middle phalanx of the 3rd (middle) finger. A triangular or so called delta shaped phalanx is a typical result after a bracket epiphysis of the affected phalanx. (Human Phenotype Ontology, HP_0009436)
Genes: GDF5

## absence of lymph node germinal center
Absence of germinal centers in lymph nodes. Germinal centers are the parts of lymph nodes in which B lymphocytes proliferate, differentiate, mutate through somatic hypermutation and class switch during antibody responses. (Human Phenotype Ontology, HP_0002849)
Genes: CD40, CD40LG, SP110

## auditory auras
Auras with sensations of buzzing, drumming sounds or single tones. (Human Phenotype Ontology, HP_0011158)
Genes: LGI1

## decreased glucosephosphate isomerase activity
A decreased rate of glucose-6-phosphate isomerase activity. (Human Phenotype Ontology, HP_0003568)
Genes: GPI

## central hypothyroidism
A type of hypothyroidism due to an insufficient stimulation of an otherwise normal thyroid gland. Central hypothyroidism is caused by either pituitary (secondary hypothyroidism) or hypothalamic (tertiary hypothyroidism) defects. (Human Phenotype Ontology, HP_0011787)
Genes: ARNT2, LEPR, NIN, TRH

## complete duplication of the distal phalanges of the hand
A complete duplication affecting one or more of the distal phalanges of the hand. (Human Phenotype Ontology, HP_0010001)
Genes: LMBR1


Collection: HPO Gene-Disease Associations
